# cell division

Organism: Escherichia coli K-12
Source: Gene Ontology annotations
Aspect: biological process
Evidence codes: EXP inferred from experiment; IBA biological aspect of ancestor; IDA direct assay; IEA electronic annotation; IGI genetic interaction; IMP mutant phenotype; IPI physical interaction; NAS non-traceable author statement

The process resulting in division and partitioning of components of a cell to form more cells; may or may not be accompanied by the physical separation of a cell into distinct, individually membrane-bounded daughter cells.

Genes annotated directly (36):
- amiB (N-acetylmuramoyl-L-alanine amidase B): acts upstream of or within, EXP PMID:11454209; EXP PMID:17483214
- ftsB (cell division protein FtsB): acts upstream of or within, IMP PMID:11972052; IMP PMID:4583216 | involved in, NAS PMID:28419603
- ycjY (putative hydrolase YcjY): acts upstream of or within, IMP PMID:23565292
- ftsI (peptidoglycan DD-transpeptidase FtsI): acts upstream of or within, IMP PMID:1103132 | involved in, NAS PMID:28419603; IEA
- ymgF (division septum component YmgF): involved in, IGI with ftsQ PMID:18978050; IEA
- mukB (chromosome partitioning protein MukB): acts upstream of or within, IMP PMID:1989883
- nlpI (lipoprotein NlpI): acts upstream of or within, IMP PMID:10400590
- zapE (cell division protein ZapE): involved in, IMP PMID:24595368; IEA; IBA
- amiA (N-acetylmuramoyl-L-alanine amidase A): acts upstream of or within, EXP PMID:11454209; EXP PMID:17483214
- pal (peptidoglycan-associated outer membrane lipoprotein Pal): acts upstream of or within, IDA PMID:17233825; IMP PMID:17233825 | involved in, NAS PMID:17233825; IEA
- ftsE (cell division protein FtsE): acts upstream of or within, IMP PMID:4583216; IMP PMID:9658012 | involved in, NAS PMID:28419603; IEA
- cpoB (cell division coordinator CpoB): acts upstream of or within, EXP PMID:25951518; IDA PMID:25951518 | involved in, IEA
- matP (macrodomain Ter protein): acts upstream of or within, IMP PMID:18984159 | involved in, IEA
- ftsW (peptidoglycan glycosyltransferase FtsW): acts upstream of or within, IMP PMID:9006034; IMP PMID:9603865 | involved in, NAS PMID:28419603; IEA; IBA
- ftsQ (cell division protein FtsQ): acts upstream of or within, IMP PMID:2007547 | involved in, NAS PMID:28419603
- ftsN (cell division protein FtsN): acts upstream of or within, IMP PMID:9282742 | involved in, NAS PMID:28419603; IDA PMID:8509333
- tolB (Tol-Pal system periplasmic protein TolB): acts upstream of or within, EXP PMID:17233825 | involved in, NAS PMID:17233825; IEA
- ftsX (cell division protein FtsX): acts upstream of or within, IMP PMID:14729705 | involved in, IGI with ftsE PMID:17071757; NAS PMID:28419603; IEA; IBA
- ftsP (cell division protein FtsP): involved in, IMP PMID:17766410
- dacA (D-alanyl-D-alanine carboxypeptidase DacA): acts upstream of or within, EXP PMID:2254246
- emtA (lytic murein transglycosylase E): acts upstream of or within, EXP PMID:12399477
- tolR (Tol-Pal system protein TolR): acts upstream of or within, EXP PMID:17233825 | involved in, NAS PMID:17233825; IEA
- amiC (N-acetylmuramoyl-L-alanine amidase C): acts upstream of or within, EXP PMID:17483214
- radD (DNA repair helicase RadD): acts upstream of or within, IMP PMID:23565292
- ftsL (cell division protein FtsL): involved in, NAS PMID:28419603; IEA
- tolA (Tol-Pal system protein TolA): acts upstream of or within, IDA PMID:17233825; IMP PMID:17233825 | involved in, NAS PMID:17233825
- zipA (cell division protein ZipA): involved in, NAS PMID:28419603
- mltC (membrane-bound lytic murein transglycosylase C): acts upstream of or within, EXP PMID:12399477
- tolQ (Tol-Pal system protein TolQ): acts upstream of or within, EXP PMID:17233825 | involved in, NAS PMID:17233825; IEA
- ftsZ (cell division protein FtsZ): acts upstream of or within, IMP PMID:2045370 | involved in, IGI with clpX PMID:21317324; NAS PMID:28419603; IBA; IEA
- clpX (ATP-dependent Clp protease ATP-binding subunit ClpX): involved in, IGI with ftsZ PMID:21317324; IBA
- minD (Z-ring positioning protein MinD): involved in, IMP PMID:2211516
- mrdB (peptidoglycan glycosyltransferase MrdB): involved in, IEA; IBA
- ftsK (cell division DNA translocase FtsK): acts upstream of or within, IMP PMID:7592387; IMP PMID:9294448; IMP PMID:9721304; IMP PMID:9829960 | involved in, IMP PMID:21091498; NAS PMID:28419603
- ftsA (cell division protein FtsA): acts upstream of or within, IMP PMID:4583216; IMP PMID:8917533 | involved in, NAS PMID:28419603; IEA; IBA
- zapA (cell division protein ZapA): involved in, IPI with ftsZ PMID:17428494; IMP PMID:20487275; IEA

Genes annotated directly: involved in, IEA (8):
- cedA (cell division modulator)
- damX (cell division protein DamX)
- dedD (cell division protein DedD)
- drpB (cell division protein DrpB)
- minE (Z-ring positioning protein MinE)
- murD (UDP-N-acetylmuramoyl-L-alanine--D-glutamate ligase)
- murE (UDP-N-acetylmuramoyl-L-alanyl-D-glutamate--2,6-diaminopimelate ligase)
- xerC (site-specific tyrosine recombinase)

Complexes and other annotated entities (2):
- Divisome complex: involved in, NAS PMID:28419603
- Tol-Pal cell envelope complex: involved in, NAS PMID:17233825

Further genes annotated to more specific terms (20):
- htpG (chaperone protein HtpG)
- rlpA (rare lipoprotein RlpA)
- minC (Z-ring positioning protein MinC)
- dacB (peptidoglycan DD-endopeptidase DacB)
- zapC (cell division protein ZapC)
- yghB (DedA family protein YghB)
- mreB (dynamic cytoskeletal protein MreB)
- yqjA (DedA family protein YqjA)
- yohD (DedA family protein YohD)
- ytfB (cell division protein YtfB)
- zapD (cell division factor ZapD)
- slmA (nucleoid occlusion factor SlmA)
- zapB (cell division factor ZapB)
- dedA (DedA family protein DedA)
- envC (murein hydrolase activator EnvC)
- rodZ (cytoskeleton protein RodZ)
- yabI (DedA family protein YabI)
- dapE (succinyl-diaminopimelate desuccinylase)
- ydaT (DNA binding transcriptional activator YdaT)
- yihA (GTP-binding protein YihA)

Identifier: GO:0051301
Parent terms: is a cellular process
Child terms with annotated genes: cytokinesis (47); septum digestion after cytokinesis (2)
